Gene list: GOBP_POSITIVE_REGULATION_OF_SYNAPTIC_VESICLE_EXOCYTOSIS
Species: Mus musculus
Database: MSigDB 2026.2.Mm, GO biological process
Description: positive regulation of synaptic vesicle exocytosis
Exact source: GO:2000302

Members (8):
- Syt1 (synaptotagmin I)
- Dnm1l (dynamin 1-like)
- Slc4a8 (solute carrier family 4 (anion exchanger), member 8)
- Ppp3ca (protein phosphatase 3, catalytic subunit, alpha isoform)
- Cacna1d (calcium channel, voltage-dependent, L type, alpha 1D subunit)
- Nlgn1 (neuroligin 1)
- Cacna1b (calcium channel, voltage-dependent, N type, alpha 1B subunit)
- Bcl2l1 (BCL2-like 1)
